# Metabotropic glutamate receptor group II pathway

Organism: Rattus norvegicus
Source: PANTHER Pathway, Enrichment Map gene sets
Note: members projected from human orthologs

Genes (38):
Adcy10 Cacna1a Cacna1b Cacna1e Cacnb1 Gnai1 Gnai2 Gnai3 Gnao1 Gnat2 Gnb1 Gnb2 Gnb3 Gnb4 Gnb5 Gng10 Gng11 Gng3 Gng5 Gng7 Gng8 Gngt2 Grm2 Prkaca Prkacb
Prkar1b Prkar2a Prkar2b Prkx Snap23 Snap25 Snap29 Stx1a Stx1b Vamp1 Vamp2 Vamp3 Vamp8

Identifier: P00040
